BNC1 (basonuclin zinc finger protein 1)
Homo sapiens, ChEA3 tissue library, retina

Content: genes co-expressed with the factor in samples of this tissue

Co-expressed genes (300):
SMIM43, UPK3B, FBLN5, CDH1, SLC6A20, AL513122.2, TMEM72, KLF17P2, FBLN2, CPXM2, FUCA1, CLIC6, BMP4, CDX1, CTSV, TMEM132A, FTLP14, CD164L2, HSPB3, C1QTNF5, ELN, CARNS1, ASAP3, GAS2L1P2, RNF128,
AQP1, GLB1, HCG4P5, ARSA, PLBD1, ABCC5, CLEC19A, SLC7A8, IL21, ADAMTS7, PODNL1, SYT10, PLTP, PIGT, LAYN, TMEM117, ZNF185, ADAMTSL4, CRISPLD1, FAM30B, LGALS3BP, COL18A1, PLCE1, COL9A2, PRRX1,
FLT3, TIMP3, AC004980.8, COL8A2, C1RL, TRPC4, FCGRT, GEM, FZD8, MAN1C1, TMEM191A, EMID1, ODAM, SUMF2, PDPN, MFAP2, NPC2, SLC2A1, HAND2, FAM110C, CRELD1, BCAM, MMP11, SHISA5, AL513122.1,
LDLRAP1, PLOD1, CA9, TMEM229A, PDIA3, KRTAP19-8, SMOC2, ITPKB, PARD3B, DIPK1A, NOG, GPRC5C, CST3, RP11-179A10.3, ROR2, OBSCN, CHPF, NAGLU, LAMB2, CTSL, ADPGK, LAMA3, GALNT18, NUCB1, PLAC9,
FZD6, SSH3, ANGPTL2, SLC35G1, SLC7A6, CLDN19, SLC38A10, DNASE2, HEXB, SIL1, NTMT2, TPD52L1, KIF26B, PLD3, GAL3ST2, DOK7, STIM1, SCPEP1, LAMA5, TRAV8-3, TPP1, WBP1L, SPARC, CES1, MAN2B1,
NID2, RPSAP44, RP11-644F5.10, LRPAP1, C1R, SNRPGP3, DUSP15, SLC12A4, TNNC1, SNAP23, NMB, EMILIN3, RFTN1, CHID1, PLK5, MYO5C, ERP29, ARHGEF3, AMELY, FYB2, PRKCSH, RP5-1025A1.2, MYRF, MDFI, CNPY3,
SLC30A10, GALNT10, MAN1B1, CTSZ, HEXA, NAGA, RP11-3K24.1, HSD17B2, RP3-334F4.2, TBC1D2B, P3H3, FRMPD3, PDGFRB, DAAM2, SLC2A12, PPIB, SLC2A10, RPS27P26, GLB1L, GXYLT2, TSPAN12, FAM90A13, GBA1, STRIP2, ALDH1A3,
TRPM1, S1PR5, ERBB2, LHFPL6, RP11-140C18.2, GNS, CTSO, HOMER3, HSDL2, ACP2, LAMA2, LGMN, AC005682.6, TYRP1, PMEL, NFE2L1, SDF4, COL27A1, ECRG4, H6PD, PRDM16, IL33, KLHL30, GULP1, COLEC12,
SLC44A2, SSR4, PLXND1, GPNMB, ALKAL1, FEZ2, LEFTY2, COL8A1, SCARF2, IP6K3, ERF, FNDC1, CYTL1, IL17RD, LRRC1, AGA, C1S, IDUA, EPS8L2, PPFIBP2, CCNO, CYB5D2, KLHDC7A, OSBPL10, MAGT1,
TSPAN15, NECTIN2, P3H1, BMF, CENPVL3, PDGFD, CD302, TC2N, PIGS, NEU1, FKBP2, FUCA2, EDEM2, SDCBP, RP11-449I17.9, IGLVI-38, PPIC, DVL3, CDH3, LMAN2, WNT9A, DPP7, TENT5C, CBX3P7, TMEM151A,
SFRP5, TM7SF3, KLHL31, GSX2, FKBP10, SPNS2, GAA, SLC67A1, PTGDS, BTN2A2, FAM234A, SEMA3C, SIDT2, MCCC2, ATP6V0E1, PLXNB2, ACP6, ERGIC3, SLC9A1, B4GALT7, PBXIP1, IL17RE, MAP3K8, SYNGR2, PITPNA,
SELENOM, PRDX4, SMPDL3B, CADM4, RBPJP2, DNAJB11, FZD4, PRODH, MITF, TMEM164, CFH, RCN3, ADAM15, SDC2, TMEM109, PLEKHG3, APLP1, SDF2L1, CD81, TRPV4, TMEM150A, TMEM35B, SLC26A7, TMEM235, MAN2A1
